Organism: Homo sapiens
Source: KEA3, PIPs library
Content: binding partners predicted by PIPs

Interacting proteins (40):
- GRAP (GRB2 related adaptor protein)
- EPHA5 (EPH receptor A5)
- NCK2 (NCK adaptor protein 2)
- CSF1R (colony stimulating factor 1 receptor)
- JUNB (JunB proto-oncogene, AP-1 transcription factor subunit)
- EPHA7 (EPH receptor A7)
- PPFIA3 (PPFI scaffold protein A3)
- EFNA1 (ephrin A1)
- EFNB2 (ephrin B2)
- BCAR1 (BCAR1 scaffold protein, Cas family member)
- EPHA1 (EPH receptor A1)
- BRCA1 (BRCA1 DNA repair associated)
- EFNA2 (ephrin A2)
- ZAP70 (zeta chain of T cell receptor associated protein kinase 70)
- EPHA2 (EPH receptor A2)
- PRKCE (protein kinase C epsilon)
- EPHB1 (EPH receptor B1)
- FLT1 (fms related receptor tyrosine kinase 1)
- SASH3 (SAM and SH3 domain containing 3)
- KIT (KIT proto-oncogene, receptor tyrosine kinase)
- PHC3 (polyhomeotic homolog 3)
- JUN (Jun proto-oncogene, AP-1 transcription factor subunit)
- ICAM3 (intercellular adhesion molecule 3)
- EFNB3 (ephrin B3)
- CD3D (CD3 delta subunit of T-cell receptor complex)
- EPHB3 (EPH receptor B3)
- EFNA3 (ephrin A3)
- EFNA4 (ephrin A4)
- JAK2 (Janus kinase 2)
- EPHB4 (EPH receptor B4)
- MYOM2 (myomesin 2)
- EFNB1 (ephrin B1)
- EFNA5 (ephrin A5)
- EPHA4 (EPH receptor A4)
- MEP1B (meprin A subunit beta)
- WAS (WASP actin nucleation promoting factor)
- PDGFRB (platelet derived growth factor receptor beta)
- CASP3 (caspase 3)
- EFEMP1 (EGF-like fibulin extracellular matrix protein 1)
- EPHB2 (EPH receptor B2)

Kinase: EPHA8 (EPH receptor A8)
